Organism: Mus musculus
Source: Gene Ontology annotations
Aspect: biological process
Further genes annotated only to more specific terms: 1236
Evidence codes: IDA direct assay; IEA electronic annotation; IGI genetic interaction; IMP mutant phenotype; ISO sequence orthology; ISS sequence or structural similarity

Genes annotated directly (13):
- Arhgap6 (Rho GTPase activating protein 6): involved in, IDA PMID:10699171
- Avpr2 (arginine vasopressin receptor 2): involved in, IMP (positively regulates intracellular signal transduction) PMID:10395695
- Clec4n (C-type lectin domain family 4, member n): involved in, IMP (occurs in macrophage; part of stimulatory C-type lectin receptor signaling pathway) PMID:22041900
- Epha4 (Eph receptor A4): involved in, IGI with Abl1 (part of ephrin receptor signaling pathway) PMID:24658113
- Fgf1 (fibroblast growth factor 1): involved in, ISS; IEA; ISO
- Lrrk1 (leucine-rich repeat kinase 1): acts upstream of or within, IGI with Src (occurs in osteoclast; positively regulates intracellular signal transduction) PMID:23526378
- Plcg2 (phospholipase C, gamma 2): involved in, ISO; IEA
- Plpp3 (phospholipid phosphatase 3): involved in, IDA (part of endothelial cell) PMID:20123964; IEA; ISO
- Slc8a2 (solute carrier family 8 (sodium/calcium exchanger), member 2): acts upstream of or within, IMP (occurs in hippocampal formation; has input UniProtKB:Q9UQM7) PMID:29274751
- Slc9a1 (solute carrier family 9 (sodium/hydrogen exchanger), member 1): involved in, ISO; IEA
- Tek (TEK receptor tyrosine kinase): involved in, ISS; ISO
- Tlr2 (toll-like receptor 2): involved in, IMP (occurs in macrophage; positively regulates intracellular signal transduction) PMID:22033934
- Trem2 (triggering receptor expressed on myeloid cells 2): acts upstream of or within, ISO | involved in, IGI with ComplexPortal:CPX-1120 (occurs in microglial cell; has input Syk) PMID:29518356; IGI with ComplexPortal:CPX-1120 (occurs in microglial cell; has input Gsk3b) PMID:29518356; IEA; ISO

Genes annotated directly: involved in, IEA; ISO (8):
- Acvr1 (activin A receptor, type 1)
- Bmp6 (bone morphogenetic protein 6)
- Cdh5 (cadherin 5)
- Efna1 (ephrin A1)
- Itgav (integrin alpha V)
- Pecam1 (platelet/endothelial cell adhesion molecule 1)
- Ptpn11 (protein tyrosine phosphatase, non-receptor type 11)
- Tnfsf11 (tumor necrosis factor (ligand) superfamily, member 11)

Genes annotated directly: involved in, IEA (16):
Arrb1, Arrb2, Casr, Grm5, Jak2, Lamtor2, Lamtor3, Pdgfb, Pdgfrb, Ptk2b, Ptprj, Sema4d, Tab1, Tlr7, Tlr9, Ube2n

Genes annotated directly: involved in, ISO (6):
Vwf Src Ube2v1 Pla2g6 Nlgn1 Pten

GO term: positive regulation of intracellular signal transduction
Any process that activates or increases the frequency, rate or extent of intracellular signal transduction.
Identifier: GO:1902533
Synonyms: positive regulation of intracellular signaling chain; up regulation of intracellular signal transduction; up regulation of intracellular signaling chain; up-regulation of intracellular signal transduction; up-regulation of intracellular signaling chain; upregulation of intracellular signal transduction
Parent terms: is a positive regulation of signal transduction; is a regulation of intracellular signal transduction
Regulates: positively regulates intracellular signal transduction
Child terms with annotated genes: positive regulation of thyroid hormone receptor signaling pathway (3); positive regulation of TOR signaling (101); positive regulation of intracellular steroid hormone receptor signaling pathway (24); positive regulation of toll-like receptor 3 signaling pathway (6); positive regulation of toll-like receptor 7 signaling pathway (6); positive regulation of toll-like receptor 8 signaling pathway (3); positive regulation of toll-like receptor 9 signaling pathway (15); positive regulation of toll-like receptor 13 signaling pathway (1); positive regulation of hippo signaling (24); positive regulation of peroxisome proliferator activated receptor signaling pathway (11); positive regulation of canonical NF-kappaB signal transduction (211); positive regulation of MAPK cascade (538); positive regulation of retinoic acid receptor signaling pathway (5); positive regulation of calcium-mediated signaling (68); positive regulation of small GTPase mediated signal transduction (86); positive regulation of phosphatidylinositol 3-kinase/protein kinase B signal transduction (233); positive regulation of SMAD protein signal transduction (41); positive regulation of stress-activated protein kinase signaling cascade (26); positive regulation of nucleotide-binding domain, leucine rich repeat containing receptor signaling pathway (8); positive regulation of vitamin D receptor signaling pathway (6); positive regulation of protein kinase C signaling (3); positive regulation of inflammasome-mediated signaling pathway (41); positive regulation of cGAS/STING signaling pathway (17); positive regulation of nitric oxide-cGMP mediated signal transduction (6); positive regulation of cAMP/PKA signal transduction (34); positive regulation of phospholipase C/protein kinase C signal transduction (8); positive regulation of endoplasmic reticulum unfolded protein response (8); positive regulation of MDA-5 signaling pathway (4); positive regulation of RIG-I signaling pathway (13); positive regulation of non-canonical NF-kappaB signal transduction (66); positive regulation of signal transduction by p53 class mediator (39); positive regulation of cell cycle checkpoint (15); positive regulation of hypoxia-inducible factor-1alpha signaling pathway (1); positive regulation of SREBP signaling pathway (3); positive regulation of intrinsic apoptotic signaling pathway (75)
